# absent bulbourethral gland

Organism: Mus musculus (genes given as human orthologs)
Source: Harmonizome dataset MPO Gene-Phenotype Associations
Set type: phenotype
Association: gene-phenotype associations from phenotyping studies of knockout mice
Measurement: association by various assays depending on phenotype

absence of any of the small paired racemose (compound tubulo-alveolar) glands below the apex of the prostate in males, located posterolateral to the membranous portion of the urethra at the base of the penis, between the two layers of the fascia of the urogenital diaphragm, in the deep perineal pouch, and enclosed by transverse fibers of the sphincter urethrae membranaceae muscle; they secrete a clear fluid known as pre-ejaculate (Cowper's fluid), and are homologous to the greater vestibular (Bartholin's) glands in the female (Mammalian Phenotype Ontology, MP_0002770)

Genes (4):
LHCGR, FGF10, NOG, CYP11A1

Link: http://www.informatics.jax.org/searches/Phat.cgi?id=MP:0002770
